# potassium ion binding

Organism: Nakaseomyces glabratus CBS 138
Source: Gene Ontology annotations
Aspect: molecular function
Evidence codes: IEA electronic annotation

Binding to a potassium ion (K+).

Genes annotated directly (2):
- CAGL0E05610g: enables, IEA
- PYK1: enables, IEA

Identifier: GO:0030955
Synonyms: K ion binding
Parent terms: is a alkali metal ion binding
